# PMC5884424-NIHMS74384-supplement-Supplementary Table 9.Xlsx-Deg CMP Vs HSC up-Unnamed 0

Organism: Homo sapiens
Source: Enrichr library Rummagene signatures
Set type: gene sets mined from supplementary tables of open-access papers
Resource: https://rummagene.com/

Labelled up (124):
- PPAT (phosphoribosyl pyrophosphate amidotransferase)
- VDAC1 (voltage dependent anion channel 1)
- XK (X-linked Kx blood group antigen, Kell and VPS13A binding protein)
- BRI3BP (BRI3 binding protein)
- DHRS9 (dehydrogenase/reductase 9)
- CTNNBL1 (catenin beta like 1)
- MICAL2 (microtubule associated monooxygenase, calponin and LIM domain containing 2)
- TPSB2 (tryptase beta 2)
- UBE2C (ubiquitin conjugating enzyme E2 C)
- SLC43A3 (solute carrier family 43 member 3)
- XRCC2 (X-ray repair cross complementing 2)
- TMX1 (thioredoxin related transmembrane protein 1)
- AURKB (aurora kinase B)
- CPA3 (carboxypeptidase A3)
- RPGRIP1 (RPGR interacting protein 1)
- FBXO7 (F-box protein 7)
- TRAT1 (T cell receptor associated transmembrane adaptor 1)
- DUSP10 (dual specificity phosphatase 10)
- MYBL2 (MYB proto-oncogene like 2)
- PKIG (cAMP-dependent protein kinase inhibitor gamma)
- MTCH2 (mitochondrial carrier 2)
- S100A4 (S100 calcium binding protein A4)
- PLEK (pleckstrin)
- CENPK (centromere protein K)
- GATA1 (GATA binding protein 1)
- CDC6 (cell division cycle 6)
- GLUL (glutamate-ammonia ligase)
- SRA1 (steroid receptor RNA activator 1)
- SERPINB1 (serpin family B member 1)
- KIF15 (kinesin family member 15)
- GPI (glucose-6-phosphate isomerase)
- CPB1 (carboxypeptidase B1)
- STT3A (STT3 oligosaccharyltransferase complex catalytic subunit A)
- CKAP2L (cytoskeleton associated protein 2L)
- SPAG5 (sperm associated antigen 5)
- CD38 (CD38 molecule)
- SYT4 (synaptotagmin 4)
- SLC27A2 (solute carrier family 27 member 2)
- MS4A3 (membrane spanning 4-domains A3)
- CENPU (centromere protein U)
- MLLT11 (MLLT11 transcription factor 7 cofactor)
- LGALS1 (galectin 1)
- CDK6 (cyclin dependent kinase 6)
- PLIN2 (perilipin 2)
- ADGRG5 (adhesion G protein-coupled receptor G5)
- ZEB2 (zinc finger E-box binding homeobox 2)
- EPX (eosinophil peroxidase)
- FAM178B (family with sequence similarity 178 member B)
- NIPSNAP3A (nipsnap homolog 3A)
- ATAD5 (ATPase family AAA domain containing 5)
- FABP5P3 (fatty acid binding protein 5 pseudogene 3)
- PCLAF (PCNA clamp associated factor)
- DARS1 (aspartyl-tRNA synthetase 1)
- STAM (signal transducing adaptor molecule)
- DCTPP1 (dCTP pyrophosphatase 1)
- KCNH2 (potassium voltage-gated channel subfamily H member 2)
- FABP5 (fatty acid binding protein 5)
- FANCA (FA complementation group A)
- HAUS6 (HAUS augmin like complex subunit 6)
- SKP2 (S-phase kinase associated protein 2)
- HBS1L (HBS1 like translational GTPase)
- TPSAB1 (tryptase alpha/beta 1)
- TCF19 (transcription factor 19)
- ATP5MC3 (ATP synthase membrane subunit c locus 3)
- KEL (Kell metallo-endopeptidase (Kell blood group))
- NCAPG2 (non-SMC condensin II complex subunit G2)
- MIPEP (mitochondrial intermediate peptidase)
- POP7 (POP7 ribonuclease P/MRP subunit)
- EREG (epiregulin)
- CLSPN (claspin)
- ATP5MC1 (ATP synthase membrane subunit c locus 1)
- USP13 (ubiquitin specific peptidase 13)
- PUM3 (pumilio RNA binding family member 3)
- STXBP6 (syntaxin binding protein 6)
- UHRF1 (ubiquitin like with PHD and ring finger domains 1)
- MS4A2 (membrane spanning 4-domains A2)
- NUSAP1 (nucleolar and spindle associated protein 1)
- CLEC12A (C-type lectin domain family 12 member A)
- ORC1 (origin recognition complex subunit 1)
- ATG4C (autophagy related 4C cysteine peptidase)
- PUS7 (pseudouridine synthase 7)
- CDK1 (cyclin dependent kinase 1)
- CXADR (CXADR cell adhesion molecule)
- MND1 (meiotic nuclear divisions 1)
- PIGW (phosphatidylinositol glycan anchor biosynthesis class W)
- IL2RG (interleukin 2 receptor subunit gamma)
- MPV17L2 (MPV17 mitochondrial inner membrane protein like 2)
- CTPS1 (CTP synthase 1)
- ZWINT (ZW10 interacting kinetochore protein)
- ZNF367 (zinc finger protein 367)
- TYMS (thymidylate synthetase)
- SNRPD1 (small nuclear ribonucleoprotein D1 polypeptide)
- TRMU (tRNA mitochondrial 2-thiouridylase)
- CP (ceruloplasmin)
- ANP32E (acidic nuclear phosphoprotein 32 family member E)
- RUVBL1 (RuvB like AAA ATPase 1)
- ASPM (assembly factor for spindle microtubules)
- MAP3K21 (mitogen-activated protein kinase kinase kinase 21)
- MPO (myeloperoxidase)
- DEPDC7 (DEP domain containing 7)
- KLHL27 (kelch like family member 27)
- SMC3 (structural maintenance of chromosomes 3)
- ALOX5AP (arachidonate 5-lipoxygenase activating protein)
- SLC24A3 (solute carrier family 24 member 3)
- MINPP1 (multiple inositol-polyphosphate phosphatase 1)
- ITGA2B (integrin subunit alpha 2b)
- PSMD14 (proteasome 26S subunit, non-ATPase 14)
- MCM6 (minichromosome maintenance complex component 6)
- TUBA1B (tubulin alpha 1b)
- HMGB2 (high mobility group box 2)
- RAD51AP1 (RAD51 associated protein 1)
- NIPSNAP3B (nipsnap homolog 3B)
- UBL4A (ubiquitin like 4A)
- AMHR2 (anti-Mullerian hormone receptor type 2)
- ANXA1 (annexin A1)
- MCM10 (minichromosome maintenance 10 replication initiation factor)
- UBR7 (ubiquitin protein ligase E3 component n-recognin 7)
- CNRIP1 (cannabinoid receptor interacting protein 1)
- GINS2 (GINS complex subunit 2)
- HDC (histidine decarboxylase)
- HPGDS (hematopoietic prostaglandin D synthase)
- HAL (histidine ammonia-lyase)
- P2RX5 (purinergic receptor P2X 5)
- DNAJC6 (DnaJ heat shock protein family (Hsp40) member C6)

Study: PMC5884424
